# saccharopine dehydrogenase activity

Organism: Macaca mulatta
Source: Gene Ontology annotations
Aspect: molecular function
Evidence codes: IBA biological aspect of ancestor

Catalysis of the cleavage of N6-(L-1,3-dicarboxypropyl)-L-lysine to release an amino acid (lysine or glutamate), with the concomitant reduction of an electron acceptor.

Genes annotated directly (1):
- AASS (aminoadipate-semialdehyde synthase): enables, IBA

Identifier: GO:0004753
Parent terms: is a oxidoreductase activity, acting on the CH-NH group of donors, NAD or NADP as acceptor
Child terms with annotated genes: saccharopine dehydrogenase (NADP+, L-lysine-forming) activity (1); saccharopine dehydrogenase (NAD+, L-glutamate-forming) activity (1)
